# regulation of protein export from nucleus

Organism: Canis lupus familiaris
Source: Gene Ontology annotations
Aspect: biological process
Evidence codes: IEA electronic annotation

Any process that modulates the frequency, rate or extent of the directed movement of proteins from the nucleus to the cytoplasm.

Genes annotated directly: involved in, IEA (4):
- FRAT1 (frequently rearranged in advanced T-cell lymphomas)
- GSK3B (glycogen synthase kinase 3 beta)
- PTPN14 (protein tyrosine phosphatase non-receptor type 14)
- UHMK1 (U2AF homology motif kinase 1)

Further genes annotated to more specific terms (11):
RAN, SP100, SIRT6, RAPGEF3, RBM22, MLLT6, GAS6, XPO4, BAG3, CAMK1, ANP32B

Identifier: GO:0046825
Synonyms: regulation of protein export from cell nucleus; regulation of protein export out of nucleus; regulation of protein transport from nucleus to cytoplasm; regulation of protein-nucleus export
Parent terms: is a regulation of intracellular protein transport; is a regulation of nucleocytoplasmic transport
Regulates: regulates protein export from nucleus
Child terms with annotated genes: negative regulation of protein export from nucleus (1); positive regulation of protein export from nucleus (10)
